# trigeminal sensory neuron

Organism: Danio rerio
Source: Alliance of Genome Resources curated wild-type expression
Aspect: zebrafish anatomy

Sensory neuron that extends a single axon shaft along the lateral white matter of the hindbrain and spinal cord. Numerous medially projecting branches are later formed and innervate a series of target nuclei along the anteroposterior axis of the hindbrain and spinal cord.  The highly branched axons innervate the integument of the head.  There are several subtypes with different afferent branching morphologies.

Genes expressed here (6):
- tmem59l (transmembrane protein 59-like): (Pharyngula:Prim-5, RNA in situ) PMID:24513284
- trarg1a (trafficking regulator of GLUT4 (SLC2A4) 1a (gene/pseudogene)): (Pharyngula:Prim-5, RNA in situ) PMID:24513284
- tppp2 (tubulin polymerization-promoting protein family member 2): (Pharyngula:Prim-5, RNA in situ) PMID:24513284
- elavl3 (ELAV like RNA binding protein 3): (Segmentation:14-19 somites, RNA in situ) PMID:27819330; (Segmentation:10-13 somites, RNA in situ) PMID:27819330
- fam53b (family with sequence similarity 53 member B): (Pharyngula:Prim-5, RNA in situ) PMID:24513284
- isl1a (ISL LIM homeobox 1a): (Segmentation:1-4 somites, RNA in situ) PMID:10529416

Identifier: ZFA:0005768
Parent terms: is a sensory neuron
